Organism: Homo sapiens
Source: Harmonizome dataset Pathway Commons Protein-Protein Interactions
Set type: interacting protein
Association: protein-protein associations from low-throughput or high-throughput protein-protein interaction data
Measurement: association by data aggregation

Genes (24):
YWHAH, PTPRB, NFASC, HSPA12A, CNTN2, MACF1, BAG5, FAM234B, PRKAR1A, PTGES3, YWHAQ, RCN2, HNF4A, DNAJA1, LNX1, ANK2, CACYBP, UBC, TUBA1C, YWHAG, RPS17, MAGI3, YWHAB, FRMD5

Gene list: NRCAM
neuronal cell adhesion molecule. Cell adhesion molecules (CAMs) are members of the immunoglobulin superfamily. This gene encodes a neuronal cell adhesion molecule with multiple immunoglobulin-like C2-type domains and fibronectin type-III domains. This ankyrin-binding protein is involved in neuron-neuron adhesion and promotes directional signaling during axonal cone growth. This gene is also expressed in non-neural tissues and may play a general role in cell-cell communication via signaling from its intracellular domain to the actin cytoskeleton during directional cell migration. Allelic variants of this gene have been associated with autism and addiction vulnerability. Alternative splicing results in multiple transcript variants encoding different isoforms. [provided by RefSeq, Jul 2008] (NCBI Entrez Gene Database, 4897)
Link: http://www.ncbi.nlm.nih.gov/gene/4897
